Gene list: regulation of respiratory burst
Species: Homo sapiens
Database: Harmonizome dataset GO Biological Process Annotations
Description: Any process that modulates the rate frequency or extent of a phase of elevated metabolic activity, during which oxygen consumption increases; this leads to the production, by an NADH dependent system, of hydrogen peroxide (H2O2), superoxide anions and hydroxyl radicals. (Gene Ontology, GO_0060263)
Link: http://amigo.geneontology.org/amigo/term/GO:0060263
Set type: biological process
Association: gene-biological process associations from curated gene annotations
Measurement: association by literature curation

Genes (11):
CAMK1D, DUSP10, INS, INSR, JCHAIN, LBP, NOXA1, NOXO1, RAC1, RAC2, RPS19
